angioedema
Homo sapiens, Harmonizome dataset DISEASES Text-mining Gene-Disease Association Evidence Scores

condition similar to urticarai but with swelling occuring in a lower layer of the dermis as well as in the subcutis (Experimental Factor Ontology, EFO_0005532)

Set type: disease
Association: gene-disease associations from automated text-mining of biomedical literature
Measurement: association by text-mining

Genes (106):
- SERPING1 (serpin family G member 1)
- KNG1 (kininogen 1)
- ACE (angiotensin I converting enzyme)
- C1S (complement C1s)
- F12 (coagulation factor XII)
- KLKB1 (kallikrein B1)
- C1R (complement C1r)
- SERPINA4 (serpin family A member 4)
- XPNPEP2 (X-prolyl aminopeptidase 2)
- SERPINB1 (serpin family B member 1)
- FOXH1 (forkhead box H1)
- MME (membrane metalloendopeptidase)
- PFDN4 (prefoldin subunit 4)
- BDKRB2 (bradykinin receptor B2)
- PRCP (prolylcarboxypeptidase)
- CPN1 (carboxypeptidase N subunit 1)
- PLAT (plasminogen activator, tissue type)
- F11 (coagulation factor XI)
- C5AR1 (complement C5a receptor 1)
- HERC1 (HECT and RLD domain containing E3 ubiquitin protein ligase family member 1)
- COL24A1 (collagen type XXIV alpha 1 chain)
- C4A (complement C4A (Chido/Rodgers blood group))
- FCER1A (Fc epsilon receptor Ia)
- C1QBP (complement C1q binding protein)
- TAC1 (tachykinin precursor 1)
- PTGS1 (prostaglandin-endoperoxide synthase 1)
- MASP2 (MBL associated serine protease 2)
- DPP4 (dipeptidyl peptidase 4)
- KRT1 (keratin 1)
- CEP68 (centrosomal protein 68)
- IL5 (interleukin 5)
- SERPINC1 (serpin family C member 1)
- MS4A2 (membrane spanning 4-domains A2)
- KRTAP10-9 (keratin associated protein 10-9)
- SERPINF2 (serpin family F member 2)
- BDKRB1 (bradykinin receptor B1)
- IGHM (immunoglobulin heavy constant mu)
- NRG1 (neuregulin 1)
- MASP1 (MBL associated serine protease 1)
- FBXL7 (F-box and leucine rich repeat protein 7)
- ABI3BP (ABI family member 3 binding protein)
- PTGS2 (prostaglandin-endoperoxide synthase 2)
- PIGA (phosphatidylinositol glycan anchor biosynthesis class A)
- CYSLTR1 (cysteinyl leukotriene receptor 1)
- INA (internexin neuronal intermediate filament protein alpha)
- CFP (complement factor properdin)
- CD79A (CD79a molecule)
- CFI (complement factor I)
- HERC3 (HECT and RLD domain containing E3 ubiquitin protein ligase 3)
- KCNK6 (potassium two pore domain channel subfamily K member 6)
- LTC4S (leukotriene C4 synthase)
- PLG (plasminogen)
- BICC1 (BicC family RNA binding protein 1)
- CD63 (CD63 molecule)
- APP (amyloid beta precursor protein)
- ALB (albumin)
- RLN3 (relaxin 3)
- CR1 (complement C3b/C4b receptor 1 (Knops blood group))
- MBL2 (mannose binding lectin 2)
- C12orf57 (chromosome 12 open reading frame 57)
- F2 (coagulation factor II, thrombin)
- PRKCQ (protein kinase C theta)
- RNASE3 (ribonuclease A family member 3)
- SCARF1 (scavenger receptor class F member 1)
- VIT (vitrin)
- REN (renin)
- DCLK3 (doublecortin like kinase 3)
- DNPH1 (2'-deoxynucleoside 5'-phosphate N-hydrolase 1)
- CRP (C-reactive protein)
- HNMT (histamine N-methyltransferase)
- HRH1 (histamine receptor H1)
- CDH5 (cadherin 5)
- RIMS1 (regulating synaptic membrane exocytosis 1)
- F3 (coagulation factor III, tissue factor)
- RAD51B (RAD51 paralog B)
- TBXA2R (thromboxane A2 receptor)
- HSP90AA1 (heat shock protein 90 alpha family class A member 1)
- CCL17 (C-C motif chemokine ligand 17)
- CPM (carboxypeptidase M)
- CD2BP2 (CD2 cytoplasmic tail binding protein 2)
- TTC34 (tetratricopeptide repeat domain 34)
- IGHE (immunoglobulin heavy constant epsilon)
- PGM1 (phosphoglucomutase 1)
- SART1 (spliceosome associated factor 1, recruiter of U4/U6.U5 tri-snRNP)
- B4GALT1 (beta-1,4-galactosyltransferase 1)
- PTGDS (prostaglandin D2 synthase)
- LACTB (lactamase beta)
- CMA1 (chymase 1)
- CPB2 (carboxypeptidase B2)
- FCN3 (ficolin 3)
- SH2D1A (SH2 domain containing 1A)
- C3 (complement C3)
- PLCG2 (phospholipase C gamma 2)
- ATP12A (ATPase H+/K+ transporting non-gastric alpha2 subunit)
- ATP4A (ATPase H+/K+ transporting subunit alpha)
- IL2 (interleukin 2)
- FCN2 (ficolin 2)
- PGD (phosphogluconate dehydrogenase)
- SALL1 (spalt like transcription factor 1)
- PLCH2 (phospholipase C eta 2)
- NLRP12 (NLR family pyrin domain containing 12)
- DOCK8 (dedicator of cytokinesis 8)
- CPA6 (carboxypeptidase A6)
- RAPGEF1 (Rap guanine nucleotide exchange factor 1)
- TFPI (tissue factor pathway inhibitor)
- F7 (coagulation factor VII)
